Organism: Homo sapiens
Source: GTRD 20.06 (part 7 of 7)
Method: at least one ChIP-seq meta-cluster of the factor in the promoter, -1000 to +100 bp from the transcription start site

Bound genes, continued:
SNX12, SNX13, SNX14, SNX15, SNX16, SNX17, SNX18, SNX19, SNX2, SNX21, SNX22, SNX24, SNX25, SNX27, SNX29, SNX29P2, SNX3, SNX30, SNX30-DT, SNX31, SNX33, SNX5, SNX7, SNX8, SNX9,
SOAT1, SOAT2, SOBP, SOCS1, SOCS2, SOCS2-AS1, SOCS3, SOCS3-DT, SOCS4, SOCS5, SOCS6, SOCS7, SOD1, SOD2, SON, SORBS1, SORBS2, SORBS2-AS1, SORBS3, SORCS1, SORD2P, SORL1, SORL1-AS1, SORT1, SOS1,
SOS2, SOST, SOWAHA, SOWAHB, SOWAHC, SOWAHD, SOX12, SOX13, SOX2, SOX2-OT, SOX6, SOX7, SOX8, SOX9, SOX9-AS1, SP1, SP100, SP110, SP140, SP140L, SP2, SP3, SP4, SP5, SP6,
SP7, SP8, SPA17, SPAAR, SPACA5, SPACA6, SPACA9, SPAG1, SPAG16, SPAG4, SPAG5, SPAG7, SPAG8, SPAG9, SPARCL1, SPART, SPART-AS1, SPAST, SPATA1, SPATA13, SPATA17, SPATA2, SPATA20, SPATA24, SPATA2L,
SPATA33, SPATA4, SPATA41, SPATC1, SPATC1L, SPATS2, SPATS2L, SPC24, SPC25, SPCS1, SPCS2, SPCS3, SPCS3-AS1, SPDL1, SPDYC, SPECC1, SPECC1-DT, SPECC1L, SPECC1L-ADORA2A, SPEF1, SPEF2, SPEG, SPEN, SPEN-AS1, SPESP1,
SPG11, SPG21, SPHK1, SPHK2, SPI1, SPIB, SPICE1, SPIDR, SPIN1, SPIN2B, SPIN3, SPIN4, SPINDOC, SPINK4, SPINT2, SPIRE1, SPIRE2, SPMIP2, SPMIP4, SPMIP6, SPNS1, SPNS2, SPO11, SPOCD1, SPOCK2,
SPOCK3, SPON2, SPOP, SPOPL, SPOUT1, SPP1, SPPL2A, SPPL2B, SPPL3, SPRED1, SPRED2, SPRING1, SPRR2A, SPRTN, SPRY1, SPRY2, SPRY4, SPRYD4, SPRYD7, SPSB1, SPSB3, SPSB4, SPTAN1, SPTB, SPTBN1,
SPTBN4, SPTLC1, SPTLC1P1, SPTLC2, SPTLC3, SPTSSA, SPTSSB, SPTY2D1, SQLE, SQLE-DT, SQSTM1, SRA1, SRARP, SRBD1, SRC, SRCAP, SRCAP-AS1, SRCIN1, SRD5A1, SRD5A3, SRD5A3-AS1, SREBF1, SREBF2, SREK1, SREK1IP1,
SRF, SRFBP1, SRGAP1, SRGAP2, SRGAP2C, SRGAP3, SRGN, SRI, SRM, SRP14, SRP14-DT, SRP19, SRP54, SRP68, SRP72, SRP72P2, SRP9, SRPK1, SRPK2, SRPK3, SRPRA, SRPRB, SRR, SRRD, SRRM1,
SRRM2, SRRM2-AS1, SRRM3, SRRM5, SRRT, SRSF1, SRSF10, SRSF11, SRSF2, SRSF3, SRSF4, SRSF5, SRSF6, SRSF7, SRSF8, SRSF9, SRXN1, SS18, SS18L1, SS18L2, SSB, SSBP1, SSBP2, SSBP3, SSBP4,
SSC4D, SSH1, SSH2, SSMEM1, SSNA1, SSPN, SSPN-AS1, SSR1, SSR2, SSR3, SSR4, SSRP1, SSTR5, SSTR5-AS1, SSU72, SSU72-AS1, SSU72L6, SSUH2, SSX2IP, ST13, ST18, ST20, ST20-MTHFS, ST3GAL1, ST3GAL2,
ST3GAL3, ST3GAL4, ST3GAL5, ST3GAL6, ST6GAL1, ST6GALNAC2, ST6GALNAC3, ST6GALNAC4, ST6GALNAC6, ST7-AS2, ST7-OT4, ST7L, ST8SIA1, ST8SIA4, STAC3, STAG1, STAG1-DT, STAG2, STAG3, STAG3L3, STAG3L4, STAG3L5P, STAM, STAM-DT, STAM2,
STAMBP, STAMBPL1, STAP1, STAP2, STAR, STARD10, STARD3, STARD3NL, STARD4, STARD5, STARD6, STARD7, STARD9, STAT1, STAT2, STAT3, STAT4, STAT4-AS1, STAT5A, STAT5B, STAT6, STAU1, STAU2, STC2, STEAP1,
STEAP2, STEAP2-AS1, STEAP3, STEEP1, STIL, STIM1, STIM1-AS1, STIM2, STIM2-AS1, STIMATE, STIMATE-MUSTN1, STIP1, STK10, STK11, STK11IP, STK16, STK17A, STK17B, STK24, STK25, STK26, STK3, STK31, STK32C, STK33,
STK35, STK36, STK38, STK38L, STK4, STK4-DT, STK40, STKLD1, STMN1, STMN3, STMND1, STMP1, STN1, STOM, STOML1, STOML2, STON1-GTF2A1L, STON2, STOX1, STPG1, STPG2, STRADA, STRADB, STRAP, STRBP,
STRIP1, STRIP2, STRN, STRN3, STRN4, STS, STT3A, STT3A-AS1, STT3B, STUB1, STUB1-DT, STUM, STX10, STX12, STX16, STX16-NPEPL1, STX17, STX18, STX18-AS1, STX1A, STX2, STX3, STX4, STX5, STX5-DT,
STX6, STX7, STX8, STXBP2, STXBP3, STXBP4, STXBP5, STXBP5-AS1, STXBP5L, STYK1, STYX, STYXL1, SUB1, SUCLA2, SUCLA2-AS1, SUCLG1, SUCLG2, SUCLG2-DT, SUCO, SUDS3, SUFU, SUGCT, SUGP1, SUGP2, SUGT1,
SUGT1-DT, SUGT1P3, SULT1A1, SULT1A2, SULT1C2, SULT1C2P2, SULT2A1, SULT2B1, SULT6B1, SUMF2, SUMO1, SUMO2, SUMO3, SUN1, SUN2, SUN3, SUN5, SUOX, SUPT16H, SUPT20H, SUPT3H, SUPT4H1, SUPT5H, SUPT6H, SUPT7L,
SUPV3L1, SURF1, SURF2, SURF4, SURF6, SUSD1, SUSD2, SUSD3, SUSD6, SUV39H2, SUZ12, SV2B, SVBP, SVIL, SVIL-AS1, SVIP, SVOP, SWAP70, SWI5, SWSAP1, SWT1, SYAP1, SYBU, SYCE1L, SYCE2,
SYCE3, SYCP2, SYDE2, SYF2, SYK, SYMPK, SYN1, SYN3, SYNAGE, SYNCRIP, SYNDIG1, SYNDIG1L, SYNE1, SYNE2, SYNE3, SYNE3-AS1, SYNGAP1, SYNGR1, SYNGR2, SYNGR3, SYNGR4, SYNJ1, SYNJ2, SYNJ2BP, SYNJ2BP-COX16,
SYNM, SYNRG, SYP, SYPL1, SYS1, SYS1-DBNDD2, SYT11, SYT12, SYT14, SYT16, SYT17, SYT3, SYT5, SYT6, SYT7, SYT8, SYT9-AS1, SYTL1, SYTL3, SYVN1, SZRD1, SZT2, TAAR3P, TAB1, TAB2,
TAB3, TACC1, TACC2, TACC3, TACO1, TACR1, TACR1-AS1, TACR2, TADA1, TADA2A, TADA2B, TADA3, TAF1, TAF10, TAF11, TAF12, TAF13, TAF15, TAF1A, TAF1A-AS1, TAF1B, TAF1C, TAF1D, TAF2, TAF3,
TAF4, TAF4B, TAF5, TAF5L, TAF6, TAF6L, TAF7, TAF8, TAF9, TAF9B, TAFA2, TAFA5, TAFAZZIN, TAGAP, TAGAP-AS1, TAGLN2, TAL1, TAL2, TAMM41, TANC1, TANC2, TANGO2, TANGO6, TANK, TAOK1,
TAOK2, TAOK3, TAP1, TAP2, TAPBP, TAPBPL, TAPT1, TAPT1-AS1, TARBP1, TARBP2, TARDBP, TARS1, TARS2, TARS3, TAS1R1, TAS2R19, TAS2R39, TASL, TASOR, TASOR2, TASP1, TAT-AS1, TATDN1, TATDN2, TATDN3,
TAX1BP1, TAX1BP1-AS1, TAX1BP3, TBC1D1, TBC1D10A, TBC1D10B, TBC1D10C, TBC1D13, TBC1D14, TBC1D15, TBC1D16, TBC1D17, TBC1D19, TBC1D2, TBC1D20, TBC1D22A, TBC1D22A-AS1, TBC1D22B, TBC1D23, TBC1D24, TBC1D25, TBC1D2B, TBC1D30, TBC1D31, TBC1D32,
TBC1D3P7, TBC1D4, TBC1D5, TBC1D8, TBC1D8-AS1, TBC1D8B, TBC1D9, TBC1D9B, TBCA, TBCB, TBCC, TBCCD1, TBCD, TBCEL, TBCK, TBILA, TBK1, TBKBP1, TBL1X, TBL1XR1, TBL1Y, TBL1YP1, TBL2, TBL3, TBP,
TBPL1, TBR1, TBX15, TBX2, TBX21, TBX3, TBX6, TBXAS1, TC2N, TCAF1, TCAIM, TCAM1P, TCEA1, TCEA2, TCEANC, TCEANC2, TCERG1, TCF12, TCF19, TCF25, TCF3, TCF4, TCF7, TCF7L1, TCF7L2,
TCFL5, TCHP, TCIRG1, TCL1A, TCOF1, TCP1, TCP11L1, TCP11L2, TCTA, TCTN1, TCTN3, TDG, TDP1, TDP2, TDRD3, TDRD7, TDRKH, TDRKH-AS1, TDRP, TEAD1, TEAD4, TEC, TECPR1, TECPR2, TECR,
TEDC1, TEDC2, TEDC2-AS1, TEF, TEFM, TELO2, Telomerase-vert, TEN1, TEN1-CDK3, TENM2, TENM3, TENM4, TENT2, TENT4A, TENT4B, TENT5C, TENT5C-DT, TEP1, TEPSIN, TERC, TERF1, TERF2, TERLR1, TERT, TES,
TESC, TESK2, TESMIN, TESPA1, TET1, TET2, TET3, TEX10, TEX11, TEX14, TEX19, TEX2, TEX22, TEX261, TEX264, TEX30, TEX38, TEX41, TEX48, TEX56P, TEX9, TF, TFAM, TFAP2A, TFAP2E,
TFAP2E-AS1, TFAP4, TFB1M, TFB2M, TFCP2, TFCP2L1, TFDP1, TFDP2, TFE3, TFEB, TFEC, TFF1, TFF3, TFG, TFIP11, TFIP11-DT, TFPI, TFPI2, TFPT, TFR2, TFRC, TG, TGDS, TGFA, TGFB1,
TGFB1I1, TGFB2, TGFB3, TGFBI, TGFBR1, TGFBR2, TGFBR3, TGFBR3L, TGFBRAP1, TGIF1, TGIF2, TGIF2-RAB5IF, TGILR, TGM2, TGM7, TGOLN2, TGS1, TH2LCRR, THADA, THAP1, THAP10, THAP11, THAP12, THAP2, THAP4,
THAP5, THAP6, THAP7, THAP7-AS1, THAP8, THAP9, THAP9-AS1, THBS1, THBS2, THBS3, THBS3-AS1, THBS4, THEM4, THEM6, THG1L, THNSL1, THNSL2, THOC1, THOC2, THOC5, THOC6, THOC7, THOP1, THRA, THRAP3,
THRB, THSD4-AS1, THTPA, THUMPD1, THUMPD2, THUMPD3, THUMPD3-AS1, THYN1, TIA1, TIAL1, TIALD, TIAM1, TIAM1-AS1, TIAM2, TICAM1, TICAM2, TICRR, TIE1, TIFA, TIGAR, TIGD1, TIGD2, TIGD4, TIGD5, TIGD6,
TIGD7, TIGIT, TIMCC, TIMD4, TIMELESS, TIMM10, TIMM10B, TIMM13, TIMM17A, TIMM17B, TIMM21, TIMM22, TIMM23, TIMM23B, TIMM29, TIMM44, TIMM50, TIMM8A, TIMM8B, TIMM9, TIMMDC1, TIMP2, TIMP3, TINAGL1, TINF2,
TIPARP, TIPE1, TIPE2, TIPIN, TIPRL, TIRAP-AS1, TJAP1, TJP1, TJP2, TJP3, TK1, TK2, TKFC, TKT, TLCD1, TLCD3A, TLCD3B, TLCD4, TLCD4-RWDD3, TLCD5, TLDC2, TLE1, TLE1-DT, TLE2, TLE3,
TLE4, TLE5, TLE6, TLK1, TLK2, TLL2, TLN1, TLN2, TLNRD1, TLR1, TLR10, TLR4, TLR6, TLR7, TLR9, TM2D1, TM2D2, TM2D3, TM4SF1, TM4SF1-AS1, TM4SF19, TM4SF19-AS1, TM7SF2, TM7SF3, TM9SF1,
TM9SF2, TM9SF3, TM9SF4, TMA16, TMA7, TMBIM1, TMBIM4, TMBIM6, TMC4, TMC5-AS1, TMC6, TMC7, TMC8, TMCC1, TMCC1-DT, TMCC2, TMCC3, TMCO1, TMCO6, TMED1, TMED10, TMED2, TMED3, TMED4, TMED5,
TMED7, TMED7-TICAM2, TMED8, TMED9, TMEM101, TMEM102, TMEM106A, TMEM106B, TMEM106C, TMEM107, TMEM108, TMEM109, TMEM109-DT, TMEM11, TMEM11-DT, TMEM115, TMEM116, TMEM117, TMEM120A, TMEM120B, TMEM121, TMEM123, TMEM123-DT, TMEM125, TMEM126A,
TMEM126B, TMEM127, TMEM128, TMEM129, TMEM130, TMEM131, TMEM131L, TMEM132A, TMEM132D-AS1, TMEM134, TMEM135, TMEM138, TMEM139, TMEM140, TMEM141, TMEM143, TMEM144, TMEM145, TMEM147, TMEM147-AS1, TMEM14A, TMEM14B, TMEM14B-DT, TMEM14C, TMEM14EP,
TMEM150A, TMEM150B, TMEM151B, TMEM154, TMEM156, TMEM158, TMEM160, TMEM161A, TMEM161B, TMEM161B-DT, TMEM164, TMEM165, TMEM167A, TMEM167B, TMEM167B-DT, TMEM168, TMEM169, TMEM170A, TMEM170B, TMEM175, TMEM177, TMEM178B, TMEM179, TMEM179B, TMEM18,
TMEM18-DT, TMEM181, TMEM182, TMEM183A, TMEM184A, TMEM184B, TMEM184C, TMEM185B, TMEM186, TMEM191A, TMEM191B, TMEM191C, TMEM192, TMEM196, TMEM198, TMEM198B, TMEM200A, TMEM200B, TMEM200C, TMEM201, TMEM203, TMEM204, TMEM205, TMEM208, TMEM209,
TMEM214, TMEM215, TMEM216, TMEM217, TMEM218, TMEM220, TMEM220-AS1, TMEM222, TMEM223, TMEM229A, TMEM229B, TMEM230, TMEM231, TMEM232, TMEM234, TMEM237, TMEM238, TMEM242, TMEM243, TMEM245, TMEM248, TMEM25, TMEM250, TMEM254, TMEM255A,
TMEM255B, TMEM256, TMEM258, TMEM259, TMEM26-AS1, TMEM260, TMEM263, TMEM263-DT, TMEM266, TMEM266-AS1, TMEM267, TMEM268, TMEM272, TMEM273, TMEM274P, TMEM277P, TMEM30A-DT, TMEM33, TMEM35B, TMEM37, TMEM38A, TMEM38B, TMEM39A, TMEM39B, TMEM41A,
TMEM41B, TMEM42, TMEM43, TMEM44, TMEM45A, TMEM50A, TMEM50B, TMEM51, TMEM51-AS1, TMEM52, TMEM52B, TMEM53, TMEM59, TMEM60, TMEM62, TMEM63A, TMEM63B, TMEM63C, TMEM64, TMEM65, TMEM67, TMEM68, TMEM69, TMEM70, TMEM71,
TMEM72, TMEM74B, TMEM79, TMEM80, TMEM82, TMEM86A, TMEM87A, TMEM87B, TMEM8B, TMEM9, TMEM91, TMEM94, TMEM97, TMEM9B, TMF1, TMIGD2, TMIGD3, TMOD2, TMOD3, TMPO, TMPO-AS1, TMPOP2, TMPRSS11A, TMPRSS15, TMPRSS3,
TMPRSS6, TMPRSS9, TMSB10, TMSB15B, TMSB4X, TMSB4XP4, TMT1A, TMT1B, TMTC2, TMTC3, TMTC4, TMUB1, TMUB2, TMX1, TMX2, TMX2-CTNND1, TMX3, TMX4, TNC, TNF, TNFAIP1, TNFAIP2, TNFAIP3, TNFAIP8, TNFRSF10A,
TNFRSF10A-DT, TNFRSF10B, TNFRSF10B-AS1, TNFRSF10C, TNFRSF10D, TNFRSF12A, TNFRSF13C, TNFRSF14, TNFRSF17, TNFRSF18, TNFRSF1A, TNFRSF21, TNFRSF4, TNFRSF8, TNFRSF9, TNFSF10, TNFSF13, TNFSF14, TNFSF15, TNFSF4, TNFSF8, TNFSF9, TNIP1, TNIP2, TNK2,
TNKS, TNKS2, TNKS2-DT, TNNC1, TNNC2, TNNI1, TNNI2, TNNT1, TNNT2, TNPO1, TNPO2, TNPO3, TNRC18, TNRC6A, TNRC6B, TNRC6C, TNRC6C-AS1, TNS1, TNS2, TNS2-AS1, TNS3, TOB1, TOB1-AS1, TOB2, TOE1,
TOGARAM1, TOLLIP, TOLLIP-DT, TOM1, TOM1L2, TOMM20, TOMM20L, TOMM22, TOMM34, TOMM40, TOMM40L, TOMM5, TOMM6, TOMM7, TOMM70, TONSL, TOP1, TOP1MT, TOP2A, TOP2B, TOP3A, TOP3B, TOP6BL, TOPBP1, TOPORS,
TOR1A, TOR1AIP1, TOR1AIP2, TOR1B, TOR2A, TOR3A, TOR4A, TOX, TOX-DT, TOX4, TP53, TP53BP1, TP53BP2, TP53I11, TP53I13, TP53I3, TP53INP1, TP53INP2, TP53RK, TP53TG1, TP63, TPCN1, TPCN2, TPD52, TPD52L1,
TPD52L2, TPGS1, TPGS2, TPH2, TPI1, TPI1P2, TPK1, TPM1, TPM3, TPM3P9, TPM4, TPMT, TPP1, TPP2, TPPP, TPR, TPRA1, TPRG1, TPRKB, TPRN, TPST1, TPST2, TPT1, TPTE2-AS1, TPX2,
TRA2A, TRA2B, TRABD, TRABD2B, TRAC, TRADD, TRAF1, TRAF2, TRAF3, TRAF3IP2, TRAF3IP2-AS1, TRAF3IP3, TRAF4, TRAF5, TRAF6, TRAF7, TRAFD1, TRAIP, TRAJ10, TRAJ11, TRAJ12, TRAJ18, TRAJ23, TRAJ24, TRAJ26,
TRAJ27, TRAJ32, TRAJ33, TRAJ35, TRAJ41, TRAJ42, TRAJ48, TRAJ49, TRAJ54, TRAJ55, TRAJ57, TRAJ7, TRAK1, TRAK2, TRAM1, TRAM2, TRAM2-AS1, TRANK1, TRAP1, TRAPPC10, TRAPPC11, TRAPPC12, TRAPPC13, TRAPPC14, TRAPPC2,
TRAPPC2B, TRAPPC2L, TRAPPC3, TRAPPC4, TRAPPC5, TRAPPC6A, TRAPPC6B, TRAPPC8, TRAPPC9, TRAV13-1, TRAV13-2, TRAV14DV4, TRAV20, TRAV22, TRAV29DV5, TRAV36DV7, TRAV39, TRAV40, TRAV41, TRAV5, TRAV8-3, TRBD1, TRBJ1-1, TRBJ1-2, TRBV21-1,
TRBV27, TRBV29-1, TRBV8-1, TRBV9, TRCG1P, TRCR1, TRD-AS1, TRDD3, TRDMT1, TRDV2, TREM1, TREML2, TRERF1, TREX1, TRGJP1, TRGV1, TRGV2, TRGV4, TRGV7, TRIAP1, TRIB1, TRIB2, TRIB3, TRIM11, TRIM13,
TRIM14, TRIM15, TRIM16, TRIM16L, TRIM2, TRIM22, TRIM23, TRIM24, TRIM25, TRIM26, TRIM27, TRIM28, TRIM29, TRIM3, TRIM32, TRIM33, TRIM34, TRIM35, TRIM36, TRIM37, TRIM38, TRIM39, TRIM4, TRIM40, TRIM41,
TRIM44, TRIM45, TRIM46, TRIM47, TRIM5, TRIM50, TRIM52, TRIM55, TRIM56, TRIM59, TRIM59-IFT80, TRIM61, TRIM62, TRIM65, TRIM67, TRIM67-AS1, TRIM69, TRIM7, TRIM74, TRIM8, TRIM9, TRIO, TRIOBP, TRIP10, TRIP11,
TRIP12, TRIP13, TRIP4, TRIP6, TRIR, TRIT1, TRMO, TRMT1, TRMT10A, TRMT10C, TRMT11, TRMT112, TRMT13, TRMT1L, TRMT2A, TRMT2B, TRMT44, TRMT5, TRMT6, TRMT61A, TRMT61B, TRMU, TRNAU1AP, TRNP1, TROAP,
TRPC1, TRPC4AP, TRPC6P5, TRPC7, TRPM2, TRPM7, TRPS1, TRPT1, TRPV2, TRPV3, TRPV5, TRRAP, TRUB1, TRUB2, TSACC, TSC1, TSC2, TSC22D1, TSC22D1-AS1, TSC22D2, TSC22D3, TSC22D4, TSEN15, TSEN2, TSEN34,
TSEN54, TSFM, TSGA10, TSHR, TSHZ1, TSHZ2, TSKU, TSKU-AS1, TSLIG1, TSLIG2, TSLIG3B, TSLIG3C, TSN, TSNARE1, TSNAX, TSNAX-DISC1, TSNAX-DT, TSNAXIP1, TSPAN1, TSPAN10, TSPAN12, TSPAN14, TSPAN15, TSPAN17, TSPAN18,
TSPAN3, TSPAN31, TSPAN33, TSPAN4, TSPAN5, TSPAN9, TSPEAR-AS1, TSPOAP1, TSPOAP1-AS1, TSPYL1, TSPYL2, TSPYL4, TSR1, TSR2, TSR3, TSSC4, TSSK1B, TSSK3, TSSK6, TST, TSTD1, TSTD2, TSTD3, TTBK1, TTBK2,
TTC1, TTC12, TTC12-DT, TTC13, TTC14, TTC14-DT, TTC16, TTC17, TTC19, TTC21A, TTC21B, TTC22, TTC23, TTC23L, TTC23L-AS1, TTC27, TTC28, TTC28-AS1, TTC3, TTC31, TTC32, TTC33, TTC36-AS1, TTC38, TTC39A,
TTC39B, TTC39C, TTC39C-AS1, TTC4, TTC41P, TTC5, TTC7A, TTC7B, TTC7B-AS2, TTC8, TTC9, TTC9-DT, TTC9B, TTC9C, TTF1, TTF2, TTI1, TTI2, TTL, TTLL1, TTLL11, TTLL12, TTLL13, TTLL3, TTLL4,
TTLL5, TTN, TTPA, TTPAL, TTR, TTTY15, TTYH1, TTYH2, TTYH3, TUBA1A, TUBA1B, TUBA1C, TUBA3FP, TUBA4A, TUBA4B, TUBA8, TUBAP4, TUBB, TUBB1, TUBB2A, TUBB2B, TUBB3, TUBB4B, TUBB6, TUBD1,
TUBE1, TUBG1, TUBG2, TUBGCP2, TUBGCP3, TUBGCP4, TUBGCP5, TUBGCP6, TUFM, TUFT1, TULP3, TULP4, TUSC2, TUT1, TUT4, TUT7, TVP23A, TVP23B, TVP23C, TVP23C-CDRT4, TWF1, TWF2, TWF2-DT, TWNK, TWSG1,
TWSG1-DT, TXLNA, TXLNB, TXLNG, TXLNGY, TXN, TXN2, TXNDC11, TXNDC12, TXNDC15, TXNDC16, TXNDC17, TXNDC5, TXNDC9, TXNIP, TXNL1, TXNL4A, TXNL4B, TXNRD1, TXNRD2, TYK2, TYMP, TYMS, TYRO3, TYSND1,
TYW1, TYW1B, TYW2, TYW3, TYW5, TZMP1, U2AF1L4, U2AF2, U2SURP, U2SURP-AS1, U3, U47924.2, U62631.1, U8, U91324.1, UACA, UAP1, UBA1, UBA2, UBA3, UBA5, UBA52, UBA6, UBA6-DT, UBA7,
UBAC1, UBAC2, UBAC2-AS1, UBALD1, UBALD2, UBAP1, UBAP2, UBAP2L, UBASH3B, UBB, UBC, UBE2A, UBE2B, UBE2C, UBE2D1, UBE2D2, UBE2D3, UBE2D4, UBE2E1, UBE2E2, UBE2E2-DT, UBE2E3, UBE2F, UBE2F-SCLY, UBE2G1,
UBE2G2, UBE2H, UBE2I, UBE2J1, UBE2J2, UBE2K, UBE2L3, UBE2L5, UBE2L6, UBE2M, UBE2N, UBE2O, UBE2Q1, UBE2Q2, UBE2Q2P1, UBE2Q2P11, UBE2R2, UBE2S, UBE2V1, UBE2V1P4, UBE2V2, UBE2Z, UBE3A, UBE3B, UBE3C,
UBE3D, UBE4A, UBE4B, UBFD1, UBIAD1, UBL3, UBL5, UBL7, UBL7-DT, UBLCP1, UBN1, UBN2, UBOX5, UBP1, UBQLN1, UBQLN1-AS1, UBQLN2, UBQLN4, UBR1, UBR2, UBR3, UBR4, UBR5, UBR7, UBTD1,
UBTD2, UBTF, UBXN1, UBXN11, UBXN2A, UBXN2B, UBXN4, UBXN6, UBXN7, UBXN7-AS1, UBXN8, UCHL1, UCHL1-DT, UCHL3, UCHL5, UCK1, UCK2, UCKL1, UCN2, UCP2, UEVLD, UFC1, UFD1, UFD1-AS1, UFL1,
UFM1, UFSP1, UFSP2, UGCG, UGDH, UGDH-AS1, UGGT1, UGGT2, UGP2, UGT1A10, UGT1A12P, UGT2A3, UGT2B10, UGT2B11, UGT2B11-AS1, UGT2B4, UGT2B7, UGT8, UHMK1, UHRF1, UHRF2, UICLM, UIMC1, ULBP1, ULBP2,
ULBP3, ULK3, ULK4, UMAD1, UMODL1, UMPS, UNC119, UNC119B, UNC13A, UNC13D, UNC45A, UNC50, UNC5B, UNC5C, UNC5CL, UNC79, UNC80, UNC93B1, UNC93B5, UNG, UNK, UNKL, UPB1, UPF1, UPF2,
UPF3A, UPF3B, UPP1, UPP2, UPP2-IT1, UPRT, UQCC1, UQCC2, UQCC3, UQCC4, UQCC5, UQCC6, UQCR10, UQCR11, UQCRB, UQCRB-AS1, UQCRC1, UQCRC2, UQCRFS1-DT, UQCRH, UQCRQ, URB1, URB2, URGCP, URGCP-MRPS24,
URI1, URM1, UROD, UROS, USB1, USE1, USF1, USF2, USF3, USH1G, USHBP1, USO1, USP1, USP10, USP11, USP12, USP13, USP14, USP15, USP16, USP19, USP2, USP2-AS1, USP20, USP21,
USP22, USP24, USP25, USP28, USP3, USP3-AS1, USP30, USP31, USP32, USP32P1, USP33, USP34, USP34-DT, USP35, USP36, USP37, USP38, USP38-DT, USP39, USP4, USP40, USP41P, USP42, USP43, USP45,
USP46, USP46-DT, USP47, USP48, USP49, USP5, USP53, USP54, USP6NL, USP6NL-AS1, USP7, USP7-AS1, USP8, USP9X, USPL1, UST, UTP11, UTP14A, UTP15, UTP18, UTP20, UTP23, UTP25, UTP3, UTP4,
UTP6, UTRN, UTS2B, UTY, UVRAG, UVSSA, UXS1, UXT, VAC14, VAMP1, VAMP2, VAMP3, VAMP4, VAMP7, VAMP8, VAPA, VAPB, VARS1, VARS2, VASN, VASP, VAT1, Vault-3, VAV1, VAV2,
VAV3, VAV3-AS1, VCAN, VCF1, VCF2, VCL, VCP, VCPIP1, VCPKMT, VDAC1, VDAC1P9, VDAC2, VDAC3, VDR, VEGFA, VEPH1, VESTAR, VEZF1, VEZT, VGF, VGLL2, VGLL4, VHL, VILL, VIM,
VIM-AS1, VIP, VIPAS39, VIRMA, VIRMA-DT, VKORC1, VKORC1L1, VLDLR, VLDLR-AS1, VMA12, VMA21, VMA22, VMAC, VMP1, VN1R13P, VN1R38P, VNN1, VNN2, VNN3P, VOPP1, VPREB1, VPREB3, VPS11, VPS13A, VPS13A-AS1,
VPS13B, VPS13B-DT, VPS13C, VPS13D, VPS16, VPS18, VPS25, VPS26A, VPS26B, VPS26C, VPS28, VPS29, VPS33A, VPS33B, VPS33B-DT, VPS35, VPS35L, VPS36, VPS37A, VPS37B, VPS37C, VPS37D, VPS39, VPS41, VPS45,
VPS4A, VPS4B, VPS50, VPS51, VPS52, VPS53, VPS54, VPS72, VPS8, VPS9D1, VRK1, VRK2, VRK3, VRTN, VSIG10, VSIG10L, VSIG2, VSIR, VSNL1, VTA1, VTI1A, VTI1B, VTN, VTRNA1-1, VTRNA1-2,
VTRNA1-3, VTRNA2-1, VWA3B, VWA5B2, VWA7, VWA8, VWA8-AS1, VWC2, VWC2L, VWDE, VXN, WAC, WAPL, WAPL-DT, WARS1, WARS2, WARS2-AS1, WAS, WASF1, WASF2, WASHC2A, WASHC2C, WASHC2FP, WASHC3, WASHC4,
WASHC5, WASL, WASL-DT, WBP1, WBP11, WBP2, WBP4, WDCP, WDFY1, WDFY2, WDFY4, WDHD1, WDPCP, WDR1, WDR11, WDR11-DT, WDR12, WDR13, WDR17, WDR18, WDR19, WDR20, WDR24, WDR25, WDR26,
WDR27, WDR3, WDR31, WDR33, WDR36, WDR37, WDR38, WDR4, WDR41, WDR43, WDR45, WDR45B, WDR46, WDR47, WDR48, WDR5, WDR53, WDR54, WDR55, WDR59, WDR5B, WDR5B-DT, WDR6, WDR62, WDR7,
WDR70, WDR73, WDR74, WDR75, WDR76, WDR77, WDR81, WDR82, WDR83, WDR83OS, WDR86, WDR86-AS1, WDR87, WDR89, WDR90, WDR91, WDR97, WDSUB1, WDTC1, WEE1, WEE2-AS1, WFDC12, WFDC3, WHAMM, WHR1,
WHRN, WIPF1, WIPF2, WIPI1, WIPI2, WIZ, WLS, WNK1, WNK2, WNK4, WNT1, WNT10A, WNT11, WNT2B, WNT4, WNT5A-AS1, WNT5B, WNT7B, WRAP53, WRAP73, WRN, WRNIP1, WSB1, WSB2, WTAP,
WWC1, WWC2, WWC2-AS2, WWC3, WWOX, WWP1, WWP2, WWTR1, XAB2, XBP1, XIRP2, XKR4, XKR4-AS1, XKR5, XKR6, XKR9, XKRX, XNDC1N, XPA, XPC, XPNPEP1, XPNPEP2, XPNPEP3, XPO1, XPO4,
XPO5, XPO6, XPO7, XPOT, XPOTP1, XPR1, XRCC1, XRCC2, XRCC3, XRCC4, XRCC5, XRCC6, XRN1, XRN2, XRRA1, XTBD1, XXYLT1, XXYLT1-AS1, XXYLT1-AS2, XYLB, XYLT1, XYLT2, YAE1, YAE1-DT, YAF2,
YAP1, YAP1-DT, YARS1, YARS2, YBEY, YBX1, YBX3, YDJC, YEATS2, YEATS4, YES1, YIF1A, YIF1B, YIPF1, YIPF2, YIPF3, YIPF4, YIPF5, YIPF6, YIPF7, YJU2, YJU2B, YKT6, YLPM1, YME1L1,
YOD1, YPEL1, YPEL2, YPEL3, YPEL3-DT, YPEL4, YPEL5, YRDC, YTHDC1, YTHDC2, YTHDF1, YTHDF2, YTHDF3, YWHAB, YWHAE, YWHAEP7, YWHAG, YWHAH, YWHAH-AS1, YWHAQ, YWHAZ, YY1, YY1AP1, Y_RNA, Z82198.1,
Z82244.2, Z93241.1, Z93930.2, Z93930.3, Z94721.1, Z95114.4, Z97198.1, Z97653.1, Z97989.1, Z98749.1, Z98752.4, Z98884.1, Z99572.1, Z99774.1, ZACN, ZAP70, ZAR1L, ZBBX, ZBED1, ZBED11, ZBED2, ZBED3, ZBED3-AS1, ZBED4, ZBED5,
ZBED5-AS1, ZBED6, ZBED8, ZBED8L, ZBP1, ZBTB1, ZBTB10, ZBTB11, ZBTB11-AS1, ZBTB12, ZBTB14, ZBTB16, ZBTB17, ZBTB18, ZBTB2, ZBTB20, ZBTB20-AS4, ZBTB20-AS5, ZBTB21, ZBTB22, ZBTB24, ZBTB25, ZBTB26, ZBTB3, ZBTB32,
ZBTB33, ZBTB34, ZBTB35, ZBTB37, ZBTB38, ZBTB4, ZBTB40, ZBTB41, ZBTB42, ZBTB43, ZBTB44, ZBTB44-DT, ZBTB45, ZBTB49, ZBTB5, ZBTB6, ZBTB7A, ZBTB7B, ZBTB8A, ZBTB9, ZC2HC1A, ZC2HC1C, ZC3H10, ZC3H11A, ZC3H12A,
ZC3H12C, ZC3H12D, ZC3H13, ZC3H14, ZC3H15, ZC3H18, ZC3H3, ZC3H4, ZC3H6, ZC3H7A, ZC3H7B, ZC3HAV1, ZC3HAV1L, ZC3HC1, ZC4H2, ZCCHC10, ZCCHC17, ZCCHC2, ZCCHC24, ZCCHC4, ZCCHC7, ZCCHC8, ZCCHC9, ZCRB1, ZCWPW1,
ZCWPW2, ZDHHC11, ZDHHC12, ZDHHC13, ZDHHC14, ZDHHC16, ZDHHC17, ZDHHC18, ZDHHC2, ZDHHC20P1, ZDHHC21, ZDHHC23, ZDHHC24, ZDHHC3, ZDHHC4, ZDHHC5, ZDHHC6, ZDHHC7, ZDHHC8BP, ZEB1, ZEB1-AS1, ZEB2, ZEB2-AS1, ZER1, ZFAND1,
ZFAND2A, ZFAND2A-DT, ZFAND2B, ZFAND3, ZFAND3-DT, ZFAND4, ZFAND5, ZFAND6, ZFAS1, ZFAT, ZFC3H1, ZFHX2, ZFHX3, ZFHX3-AS1, ZFP1, ZFP14, ZFP3-DT, ZFP30, ZFP36, ZFP36L1, ZFP36L2, ZFP37, ZFP62, ZFP64, ZFP69,
ZFP69B, ZFP82, ZFP90, ZFP91, ZFPL1, ZFPM1, ZFPM2, ZFR, ZFTRAF1, ZFX, ZFX-AS1, ZFYVE1, ZFYVE16, ZFYVE19, ZFYVE21, ZFYVE26, ZFYVE27, ZFYVE28, ZFYVE9, ZGPAT, ZGRF1, ZHX1, ZHX1-C8orf76, ZHX2, ZHX3,
ZIC2, ZIK1, ZKSCAN1, ZKSCAN2, ZKSCAN2-DT, ZKSCAN3, ZKSCAN4, ZKSCAN5, ZKSCAN7, ZKSCAN8, ZMAT2, ZMAT3, ZMAT5, ZMIZ1, ZMIZ1-AS1, ZMIZ2, ZMPSTE24, ZMYM1, ZMYM2, ZMYM3, ZMYM4, ZMYM5, ZMYM6, ZMYND10, ZMYND11,
ZMYND12, ZMYND15, ZMYND19, ZMYND8, ZNF10, ZNF100, ZNF101, ZNF106, ZNF112, ZNF12, ZNF121, ZNF132, ZNF133, ZNF134, ZNF136, ZNF138, ZNF14, ZNF140, ZNF141, ZNF142, ZNF143, ZNF143-AS1, ZNF146, ZNF148, ZNF154,
ZNF155, ZNF160, ZNF165, ZNF169, ZNF17, ZNF174, ZNF175, ZNF18, ZNF180, ZNF181, ZNF182, ZNF184, ZNF185, ZNF189, ZNF19, ZNF195, ZNF2, ZNF20, ZNF200, ZNF202, ZNF205, ZNF207, ZNF211, ZNF212, ZNF213,
ZNF213-AS1, ZNF214, ZNF215, ZNF217, ZNF219, ZNF22-AS1, ZNF221, ZNF222, ZNF223, ZNF224, ZNF225, ZNF225-AS1, ZNF226, ZNF227, ZNF23, ZNF230, ZNF230-DT, ZNF232, ZNF232-AS1, ZNF233, ZNF234, ZNF235, ZNF236, ZNF236-DT, ZNF239,
ZNF24, ZNF248, ZNF25, ZNF25-DT, ZNF250, ZNF251, ZNF252P, ZNF252P-AS1, ZNF253, ZNF254, ZNF256, ZNF26, ZNF260, ZNF263, ZNF264, ZNF266, ZNF267, ZNF268, ZNF271P, ZNF273, ZNF274, ZNF276, ZNF277, ZNF28, ZNF280B,
ZNF280C, ZNF280D, ZNF281, ZNF283, ZNF284, ZNF285, ZNF286A, ZNF292, ZNF295-AS1, ZNF3, ZNF30, ZNF300, ZNF302, ZNF304, ZNF311, ZNF316, ZNF317, ZNF318, ZNF319, ZNF32, ZNF320, ZNF321P, ZNF322, ZNF324, ZNF324B,
ZNF326, ZNF329, ZNF331, ZNF333, ZNF335, ZNF337, ZNF337-AS1, ZNF33A, ZNF33B, ZNF34, ZNF341, ZNF341-AS1, ZNF343, ZNF345, ZNF346, ZNF35, ZNF350, ZNF354A, ZNF354B, ZNF354C, ZNF362, ZNF366, ZNF367, ZNF37A, ZNF37BP,
ZNF382, ZNF383, ZNF384, ZNF385A, ZNF391, ZNF394, ZNF395, ZNF396, ZNF397, ZNF398, ZNF407, ZNF407-AS1, ZNF408, ZNF41, ZNF410, ZNF416, ZNF417, ZNF418, ZNF419, ZNF420, ZNF425, ZNF428, ZNF429, ZNF43, ZNF430,
ZNF431, ZNF432, ZNF433-AS1, ZNF436, ZNF436-AS1, ZNF439, ZNF44, ZNF441, ZNF443, ZNF444, ZNF445, ZNF446, ZNF449, ZNF45, ZNF451, ZNF460, ZNF460-AS1, ZNF461, ZNF468, ZNF470, ZNF470-DT, ZNF473, ZNF48, ZNF480, ZNF484,
ZNF487, ZNF490, ZNF491, ZNF492, ZNF493, ZNF496, ZNF497, ZNF500, ZNF501, ZNF502, ZNF503, ZNF503-AS1, ZNF503-AS2, ZNF506, ZNF507, ZNF510, ZNF511, ZNF511-PRAP1, ZNF512, ZNF512B, ZNF513, ZNF514, ZNF516, ZNF516-AS1, ZNF517,
ZNF518A, ZNF519, ZNF521, ZNF524, ZNF526, ZNF527, ZNF528, ZNF528-AS1, ZNF529, ZNF529-AS1, ZNF530, ZNF532, ZNF536, ZNF540, ZNF542P, ZNF543, ZNF544, ZNF546, ZNF547, ZNF548, ZNF549, ZNF550, ZNF551, ZNF552, ZNF554,
ZNF555, ZNF557, ZNF558, ZNF559, ZNF559-ZNF177, ZNF561, ZNF561-AS1, ZNF562, ZNF563, ZNF564, ZNF565, ZNF566, ZNF566-AS1, ZNF567, ZNF568, ZNF569, ZNF56P, ZNF57, ZNF570, ZNF571, ZNF572, ZNF573, ZNF574, ZNF575, ZNF576,
ZNF577, ZNF578, ZNF579, ZNF580, ZNF581, ZNF582, ZNF582-DT, ZNF583, ZNF584, ZNF585A, ZNF585B, ZNF586, ZNF587, ZNF587B, ZNF589, ZNF592, ZNF593, ZNF594, ZNF594-DT, ZNF595, ZNF596, ZNF597, ZNF598, ZNF599, ZNF600,
ZNF605, ZNF606, ZNF606-AS1, ZNF607, ZNF608, ZNF609, ZNF610, ZNF611, ZNF613, ZNF614, ZNF620, ZNF621, ZNF622, ZNF623, ZNF624, ZNF627, ZNF628, ZNF629, ZNF638, ZNF639, ZNF641, ZNF644, ZNF646, ZNF649, ZNF649-AS1,
ZNF652-AS1, ZNF653, ZNF654, ZNF655, ZNF66, ZNF664, ZNF665, ZNF667, ZNF667-AS1, ZNF668, ZNF669, ZNF670, ZNF670-ZNF695, ZNF671, ZNF672, ZNF674, ZNF674-AS1, ZNF675, ZNF678, ZNF680, ZNF681, ZNF682, ZNF684, ZNF687, ZNF687-AS1,
ZNF688, ZNF689, ZNF691, ZNF691-DT, ZNF692, ZNF695, ZNF696, ZNF697, ZNF699, ZNF7, ZNF70, ZNF700, ZNF701, ZNF703, ZNF704, ZNF705A, ZNF706, ZNF708, ZNF709, ZNF71, ZNF710, ZNF713, ZNF714, ZNF717, ZNF718,
ZNF721, ZNF724, ZNF726, ZNF736, ZNF737, ZNF738, ZNF74, ZNF740, ZNF746, ZNF747, ZNF747-DT, ZNF749, ZNF75D, ZNF76, ZNF761, ZNF763, ZNF764, ZNF765, ZNF766, ZNF767P, ZNF768, ZNF77, ZNF770, ZNF771, ZNF772,
ZNF773, ZNF774, ZNF775, ZNF775-AS1, ZNF776, ZNF778, ZNF778-DT, ZNF780A, ZNF780B, ZNF781, ZNF782, ZNF783, ZNF784, ZNF785, ZNF786, ZNF787, ZNF789, ZNF79, ZNF790, ZNF790-AS1, ZNF791, ZNF792, ZNF793, ZNF793-AS1, ZNF799,
ZNF8, ZNF8-DT, ZNF8-ERVK3-1, ZNF800, ZNF804A, ZNF805, ZNF808, ZNF81, ZNF813, ZNF814, ZNF816, ZNF816-ZNF321P, ZNF821, ZNF823, ZNF827, ZNF829, ZNF83, ZNF830, ZNF831, ZNF835, ZNF836, ZNF837, ZNF839, ZNF84, ZNF84-DT,
ZNF843, ZNF844, ZNF85, ZNF850, ZNF850-DT, ZNF852, ZNF860, ZNF862, ZNF865, ZNF875, ZNF878, ZNF879, ZNF880, ZNF891, ZNF892, ZNF91, ZNF92, ZNF93, ZNF98, ZNFX1, ZNG1A, ZNG1E, ZNHIT1, ZNHIT2, ZNHIT3,
ZNHIT6, ZNRD2, ZNRF1, ZNRF2, ZNRF3, ZNRF3-AS1, ZP3, ZPBP, ZPBP2, ZPR1, ZRANB2, ZRANB2-DT, ZRANB3, ZSCAN12, ZSCAN16, ZSCAN16-AS1, ZSCAN18, ZSCAN2, ZSCAN20, ZSCAN21, ZSCAN22, ZSCAN23, ZSCAN25, ZSCAN26, ZSCAN29,
ZSCAN30, ZSCAN31, ZSCAN32, ZSCAN5A, ZSCAN5A-AS1, ZSCAN9, ZSWIM1, ZSWIM3, ZSWIM4, ZSWIM5, ZSWIM6, ZSWIM7, ZSWIM8, ZSWIM9, ZUP1, ZW10, ZWILCH, ZWINT, ZXDC, ZYG11B, ZYX, ZZEF1, ZZZ3

Factor: BCL6 (BCL6 transcription repressor)
